Organism: Homo sapiens
Source: GTRD 20.06 (part 8 of 9)
Method: at least one ChIP-seq meta-cluster of the factor in the promoter, -1000 to +100 bp from the transcription start site

Bound genes, continued:
PPP2CB, ZNF649, APOBEC3B, RAET1G, ENSG00000270458, ACTE1P, ZNF518A, ENSG00000242387, OSBPL3, CYSRT1, CLDND1-AS1, RAD54B, OR10G9, KRTAP9-2, AC079610.1, AC105935.1, GFRA2, HCAR2, RAB20, PARD6G-AS1, ENSG00000258605, CCN6, SLC25A45, STON2, ENSG00000271129,
AC023300.1, HACL2, AC015912.3, ADI1, CYP27A1, PPP1CC, MEX3D, RN7SL181P, YAF2, ENSG00000228158, ENSG00000259595, ENSG00000258186, RNA5SP396, ADGB-DT, PRAME-AS, PRSS51, LVRN, DNAAF3-AS1, ENSG00000263312, CRYAB, AC106874.1, RPS20, RNU6-199P, MIR3667, ATE1,
ASS1, EXO1, SLIT1, LIMK1, ILF3-DT, COMMD2, ZNF608, WTIP, TMEM158, SLC29A3, COX6B1P6, STAMBP, DUSP16, ZBED8, CNOT11, ENSG00000276784, ARMCX1, ZNF589, PLBD2, AC022201.2, BEX3, LINC02868, ADGRG1, CRPPA-AS1, FAM8A1,
NAGS, PRAME, PEX16, AL117332.1, RN7SKP91, RELT, HOXB4, ENSG00000227832, ENSG00000253455, NAGA, TMEM170B, HNRNPUL2, CAV1, NUFIP1, TRAM2, ELAVL4, CFAP221, ENSG00000224256, H2BC4, WASF1, ENSG00000262222, TONSL, TM2D2, ENSG00000272619, C2CD2L,
VMAC, MIR4262, ADAD2, TRBJ1-3, RNU5F-7P, MTIF2, CCNB1IP1, ROPN1L, SACS, RASSF9, ZNF841, PLVAP, ENSG00000258082, DPP3, EHD3, MCOLN1, ENSG00000255703, MIR663B, ENSG00000254677, SHROOM1, GPR65, ABCG1, WDR26, HAPLN4, AL136164.1,
IL34, AL121890.4, ENSG00000225422, KLRG1, SIRT2, ENSG00000234518, RN7SL239P, DDX39A, ULK2, GALK2, HMG20B, RABGEF1, AF131215.2, ENSG00000184220, ZNF76, UBA1, TNFRSF21, LEFTY1, PARP15, ENSG00000255292, BCL3, IFT27, ENSG00000254732, ENSG00000228404, PPP1R8,
ENSG00000239899, TRAPPC13, COMMD1, AL359764.1, ZAR1, MTND5P32, RPS11, NIPSNAP1, LINC00602, MAPKAPK3, ENSG00000213170, SFR1, AC083900.1, CDC20B, SOWAHB, SMARCA1, INTS4, C6orf132, ARHGEF18, TMBIM4, ABHD18, AL031432.3, TAF11, DNASE1L3, ANO7,
KRTAP12-4, MIR212, ENSG00000232608, DDX42, RFX1, CYP4F36P, PPP1R11, RSF1, FRY, FBN1, AL121985.1, RTL8B, ACER2, KRTAP3-1, ENSG00000280354, ENSG00000175841, ENSG00000261831, GOLPH3, CD74, PIP4K2C, ENSG00000213104, RSBN1, ARL6, GPR4, ENSG00000215478,
ROMO1, NEMP1, ENSG00000271991, ACOX3, ADM5, NEK8, SNRPB2, CHD5, ENSG00000279378, CLUL1, AC010974.1, CNPY2, CNRIP1, ENSG00000281938, ZSCAN30, THSD7A, PDLIM5, CIMIP1, RRP15, PROKR1, INS-IGF2, KIAA2013, MFSD1, ENSG00000241990, COX6B2,
SLC26A11, BAG3, OR2T4, AC107029.2, AL513320.1, AHSA2P, VASH2, SNORA13, MIR7-3, LINC01251, LINC01558, DRC10, ENSG00000225920, FAM76B, EMX1, KDM5B, DYNC1LI2-DT, ENSG00000271335, TMEM246-AS1, SELENOV, ENSG00000211676, TBL2, HGS, EVL, WDR53,
UCKL1-AS1, MTND4LP11, AC138466.1, RAB38, SMYD2, LZTFL1, ENSG00000229927, SCN2A, IPMK, AC114341.1, SLC38A3, ENSG00000240429, MIR4748, COQ7, EXOSC4, ENSG00000226363, KLC3, MFF, MZT2B, VPS13C, SERPINE1, PPID, RNU6-709P, CDH15, ENSG00000172014,
ENSG00000229207, AL139412.1, ENSG00000229017, CD63, FIBP, ENSG00000230138, ENSG00000229922, EXTL2, SEPTIN7P2, ENSG00000224418, CYGB, CCDC85B, ENSG00000226864, WIPI1, TMEM121, AC017083.1, MAGT1, MDC1, CYC1, VWA5B2, MLEC, C1orf162, HDAC4-AS1, UNC13D, ELOA-AS1,
ENSG00000223986, ENSG00000217805, MIR4767, AIM2, SDAD1, TEN1-CDK3, TRBJ2-6, FNIP1, CMAHP, SESN2, SH2B3, STXBP5L, IER5, BRK1, AQR, RTN4, TMX2-CTNND1, HHIP-AS1, ALKBH3-AS1, ENSG00000248138, YIPF4, MIR5699, ANXA2, TIMCC, NOP14,
VDAC1P13, TNFAIP2, MOCS3, MFF-DT, CYP3A5, ENSG00000227243, APOC4, LIPC, C1R, CHKB-DT, RPIA, ZNF559-ZNF177, BIRC3, ENSG00000277542, TCF4, SEC24D, MAP3K8, AC068205.2, MYOM2, GAL3ST4, DDIT4-AS1, CFAP157, EIF5B, PLCG1, EBF3,
TRIM25, PRDM14, SLC11A2, MC1R, ENSG00000229365, INPP5B, FBXO41, TMC7, CLDN25, ZBTB45, GSX1, MTRF1L, AKIP1, LINC01567, HPS5, TAGAP-AS1, RNU6-990P, ENSG00000255339, EPG5, MARCHF11-AS1, MT-TS1, TTC12, MYH10, AC131212.1, LINC01132,
DNAJC30, GIRGL, MEMO1, CLIP2, PHC2, NUCKS1, KLK1, PRORP, ARHGAP11B-DT, DGAT2L6, ENSG00000231362, PPP1R26-AS1, CCDC33, B3GALT4, SNORD105B, AP1M1, ERLIN1, RNF123, PSMD5, ENSG00000279811, ZNF354A, IL7R, PRSS36, DDX18, AC018926.1,
ENSG00000159216, MTCO2P6, TERB2, ENSG00000217643, THEM6, NECTIN1-AS1, IL1RAP, CHRNB1, ENSG00000255518, SMIM24, BTBD9, IGFBP7, WIF1, ARHGEF16, RNA5SP146, ADAMTSL3, ASTN2, AL353732.1, KIF6, FAM50B, RMND5A, AF107885.2, OOEP, MRPS10, ENSG00000248050,
TIMM21, PRRX2-AS1, SMC1B, ENSG00000264527, ENSG00000226964, ENSG00000231378, ATF6-DT, MED31, ENSG00000198211, ENSG00000230731, GRK4, NBAS, CCND1, TSEN2, RBM19, TCTN1, H2AZ2-DT, PRKAR2B, AC108488.1, ENSG00000277269, PGR, TBC1D10A, IQCC, CIART, POLR2B,
LOC100133029, HBP1, HLX-AS1, MARS2, RHOU, ZMAT3, RNPS1, SETD6, CCDC43, ZNF37BP, HNRNPA2B1, NDRG3, RPL23AP39, POLI, KCND3-IT1, UGGT2, SLC27A1, MIR99AHG, PDCL3, EPHA7, RN7SKP275, ZNF670-ZNF695, SOX21, ROR2, RALYL,
DMAC2L, POMPP1, CA1, SLC41A2, GPR107, ENSG00000270234, SNORA48, ENSG00000260776, GSTA4, HCFC2, SH3TC2, MYO1B, PPP2R2C, ENSG00000267506, NCKAP5L, TEX50, AP000894.4, MLKL, RGL2, TMEM37, RCAN3, LINC03008, ZFAT, NT5C3A, MIR6068,
ZNF277-AS1, BARHL1, NFIC, SMIM10, ENSG00000233304, RPL38, ENSG00000262587, ENSG00000267340, BTG2-DT, SAMD15, GINS1, CIAO1, LRRTM3, ENSG00000228293, PRECSIT, SPPL2B, ENSG00000272721, CCDC71, CEP72, MYH9, ENSG00000259869, FOXO1B, ALG10, TTC39C, FLVCR1-DT,
ENSG00000279005, GATAD2A, MFHAS1, MIR4479, CYTH4, RPL31P63, ENSG00000270982, RPL37, ENSG00000185168, IL12RB2, AL357033.3, PYGL, AC103563.2, TMEM14B, MARCHF2, ATG4A, LMO7, AL136985.2, FARS2-AS1, MYL6, RN7SL301P, ARHGAP19, MIR6876, MX1, ZNF630,
ENSG00000269181, FDPSP3, TCEA1, ENSG00000258325, TMEM182, ENSG00000245059, ZNF429, STARD8, ASB1, VARS2, ARHGAP9, MMP2, AC015849.2, CHCHD2P5, RNU6-194P, AC092295.1, SACK1E, PRPF40B, ENSG00000251298, LOC100506937, PTMA, C2CD4B, RNF149, ENSG00000282413, RPP38-DT,
ZUP1, ZIC2, ENSG00000205534, ADAMTS1, AMANZI, ENSG00000235734, G3BP2, RNU4-31P, GLUD1P3, DAGLB, CMTM3, EFHD2, ENSG00000213904, RN7SL635P, HIST1H3B, ENSG00000254286, RNF20, OPHN1, KCNJ2-AS1, FAT1, ZNF529-AS1, TRIM47, ENSG00000216775, MYH14, TMEM109,
ENSG00000249141, GNPDA1, LOC124909401, PTGR3, RNU2-61P, PIRAT1, ENSG00000267125, TGFB1, ASTE1, RNA5SP168, AHI1, PCDHGB1, PROM1, DDX46, TYMP, H3P1, MBTD1, TAF5L, BCLAF1, RAPGEFL1, CPT2, ENSG00000268186, ULBP3, PDZD9, RNY3P11,
SDR39U1, BANK1, ATP6V0E1P1, AL139035.1, LOC124900268, FXR1, ENSG00000280139, FBXO32, ENSG00000140650, TRAF3IP3, AL031056.1, AIFM1, ANPEP, MIR548C, AC092755.1, EDC4, CD200, COPB2, PRLHR, FAM53B, AP001628.1, LINC01347, RBBP8, ENSG00000219700, ENSG00000269939,
USP53, GPSM3, HEXD, APBB3, RPL9, SCN5A, RN7SL241P, TTC27, TMEM18-DT, PARP3, LINC01923, ENSG00000229097, DDN, AC243960.1, AP002807.1, MEF2A, ENSG00000260093, VCPKMT, PRKACB, MIR933, TBC1D2B, TSPEAR-AS1, RPL12P43, STARD6, SLC3A2,
PEA15, POLR1C, AL139384.2, CTDP1-DT, TTTY12, RNF216, MIR4642, CNNM4, STRN, DNAJC3, H1-0, THEM4, CACNB3, RUSC2, SNAPIN, AIFM2, TBC1D8-AS1, RXFP3, RNF217-AS1, BHLHA9, FAM27C, SIN3A, ENSG00000265934, FERMT2, SNORA72,
THAP1, ATP11B, INSIG1-DT, ENSG00000253480, ACAD9, RAD54L2, SNHG16, AMIGO2, SLC25A48, AC008667.3, IFT46, GPATCH4, BLMH, DUS2, NEGR1, DCAF13, RMP64, CPB2-AS1, RPS19P7, CDK8, ENSG00000230021, AC068724.1, FNDC3A, ATR, ENSG00000268580,
KRT6A, DHTKD1, REV3L, GLB1L, ITGA5, DRC11, ELF4, AC021713.1, LTV1, ENSG00000271538, RPLP0P12, ENSG00000283142, RPL34, MRI1, CR559946.2, ENSG00000264668, AC093904.4, ENSG00000233797, MLYCD, LOC127814295, STAT2, P2RY8, GLB1L2, AC007637.1, AC096745.2,
NHSL3, SLC26A6, PLD3, RPL22P19, KCNJ1, TUBB6, ENSG00000275146, UBE2A, HDAC8, DORIP1, LOC124904154, LINC00467, FBXO46, MIR3678, MACROH2A1, LINC01397, COG8, AC002558.2, MORC2-AS1, RELL2, NDUFA8, ENSG00000261202, IGSF11, RMDN2, MZF1,
PRRC2A, CUEDC2, RNF7, GLTP, ELOB, ACVR1B, ECT2, ATOSB, ENSG00000260702, EAF2, USH1C, AC245052.1, AGBL5-AS1, NRXN1-DT, SLC9A4, AC011466.3, EOGT, SNORD115-37, ATP11C, ACAD8, ACTN3, ENSG00000227775, AC079310.1, HSCB, AC117394.2,
ENSG00000271779, DNAH10, GLRA3, AC087477.5, ZNF304, MLXIPL, AC020558.1, LINC01704, PPP1R14A, HMGCR, SLC4A7, RNU6-323P, SHANK1, TP53BP2, SEPTIN10, ETV7, AP001922.6, LINC02391, LGR4, MROH7, ARRDC2, PSME2, PENK, MYC, SNORD115-4,
EIF3H, ARHGAP31, H2AC16, TWF2, ENSG00000267676, AC016257.1, EDA, WNK3, LRRC32, SP8, ENSG00000258599, PLEKHA7, TMEM161A, ITSN2, CHCT1, THAP2, IL4I1, DDC, ENSG00000283623, CYTH2, LINC02572, ENSG00000268711, METTL21A, LINC03235, KMO,
PCDH12, DNAJC3-DT, ZEB2-AS1, ATP1B1, SPART, FAM181A, ENSG00000198106, AP006545.1, SLC35E2B, ERP44, ELF2, LARGE1, ENSG00000228750, SERPINC1, ZC3H10, KCNK4-CATSPERZ, WDR91, COG2, LSM4, TARM1, AL499627.1, SOS1, NANP, CALR, SLC2A8,
ENSG00000251445, NUP50P4, AL353801.3, RPGR, RFKP3, RPL10AP4, AC139149.1, RPS23P9, TMSB10, ENSG00000260233, RNU6-1091P, SAMD4A, GYG1, NCK1-DT, BAZ1A-AS1, KRTCAP3, TSLIG1, MIR4525, AC025048.1, DNAH7, TMPRSS6, CERS4, CABP1-DT, POLR2E, BTBD10,
ENSG00000271490, CHI3L1, BLTP2, SLC46A2, PSMG2, GGT7, MINAR1, TPRN, ANAPC2, CCND3, AL645924.1, ENSG00000277715, ZNF627, ZNF607, TRAF6, MTERF3, SNX6, CFAP46, LGALS3, TRAF4, ENSG00000281010, ZNF484, DDX11L17, ENSG00000280778, MIR4529,
LYSMD4, RPF2, KIF15, C19orf25, RMI2, U2SURP, CES5A, LOC124904332, MS4A6E, MAPDA, SCAMP2, IQGAP2-AS1, AL050344.1, BEX2, NAPG, ATP5MC1, RNU6-681P, RILPL1, AS3MT, CD151, CERKL, LINC02844, IRAK3, AC020656.2, SLC38A6,
RPS27, VPS4B, ARG1, NBDY, SH3BGR, WEE1, WDR73, TRIM39, CCAR2, TET1, CTH, SEPTIN1, GATB, ENSG00000257730, HOXA11-AS, TMEM196, LINC03052, GPX7, SORCS1, LINC03062, LACTB2-AS1, LINC01607, GPNMB, AZGP1, AP4E1,
ENDOG, ADAM12, STK32C, TMSB4X, BUB1, ENSG00000256943, CHST14, ENSG00000232493, PI4KB, NYAP1, FBXW7, ENSG00000228323, H3-3B, ENSG00000270822, NCOA1, CTDNEP1, GFRA1, PTPN23, AHSP, PDE7B-AS1, SLC43A3, LRCH3, MIR181D, CD163L1, DCDC1,
QKI, PHF24, ENSG00000264187, RALGDS, PSMA1, ENSG00000275559, WNK2, RN7SL382P, ENSG00000258982, ENSG00000255182, CPVL, ENSG00000181227, AC020931.1, RPL35, MIR199A1, NOC4L, STEAP3, RPL36P12, CSTB, DKFZP434A062, ENSG00000253395, NR1D1, FBLN1, ENSG00000223349, RRAS2,
PKP2, STIM1-AS1, ARHGAP12, TLK1, YIPF1, PRSS48, TENM2, CALM2, MIR2355, PLA2G1B, IGLV3-19, C17orf58, LOC100422493, TSKU, H2BC6, MRPL16, ENSG00000224713, MIR4531, PSMA2P3, AC044839.2, ENSG00000186301, PIGO, LHFPL7, ENSG00000279758, ENSG00000259115,
RFC4, NOS1, SNHG4, AC078852.2, RNF157, SLC39A9, ENSG00000265883, MED13L, AC007663.3, PCDHGA7, RPL23P6, ENSG00000224629, ZBED3, DAND5, CHN1, CPPED1, ATP6V0A2, ZNF347, C22orf42, ENSG00000271443, ENSG00000258375, MIB1, CBLL1, RETN, RN7SKP241,
FRMD6-AS1, HRH3, KCNN4, SLC5A10, CCDC144NL, ENSG00000234388, KCNC2, NDUFAB1, CDC37, ENSG00000275084, MIR7852, KIF13B, ENSG00000229666, DPY19L3, ALDH5A1, GK5, INF2, PHF12, AC006435.1, ENSG00000251455, CHCHD4, MIR9-1, GART, AC008736.2, BRF1,
PLCH2, KCNMB3, APP-DT, AC233280.1, ZNF521, LPIN1, H2BC17, SAXO2, SLC25A28, LINC02614, ENSG00000279609, KLF8, AL139123.1, HPS6, AL008628.1, LNP1, DCTN1-AS1, SHC1, TEX13C, TLE2, SLC60A2, GPD1, USP46, AL161937.1, GRIK1,
UBE2L3, MIR6071, ING1, AL353771.1, TMEM121B, AIP, CT69, ETV5, L1CAM-AS1, KLF1, PNPLA4, SLC39A7, AC004233.3, ENSG00000270558, ENSG00000229612, BANCR, PAPSS1, CEP20, ENSG00000235672, ENSG00000282199, ALDH1A3-AS1, PLCXD3, NDUFA6-DT, ENSG00000223485, ENSG00000228262,
TNFSF11, C1orf220, TCERG1L, NXPH4, ENSG00000237126, CFL1, ENTHD1, RNU2-64P, FSTL4, ENSG00000260057, SNTG1, ENSG00000267760, SAP30BP, ENSG00000228512, MTUS1-DT, SYNJ2BP-COX16, ABCB11, AL137071.1, AC139493.2, ZNF101, PPP1R3G, AL358790.1, TARS1, ENSG00000258285, SLCO5A1-AS1,
TTC29, ETNK2, WDR5B-DT, TSPYL1, ENSG00000244541, H2BC3, VIPR2, MAP3K20, MATN2, LOC105372705, JOSD1, AL355075.4, TM4SF19-AS1, AKAP8, SEC23A, GPS2, MKRN1, ENSG00000273628, CGREF1, CCDC63, STAT3, ENSG00000248711, SLC37A3, AL133372.2, JDP2,
RASL11A, GPSM2, GMEB1, ZNF185, ZNF577, ENSG00000258851, AL121781.1, ENSG00000280397, CACNA1H, CMPK2, ADARB1, AMOT, ABHD15, TFAP2E-AS1, CSNK1D, CDK7, SLC9A3-OT1, MTND2P8, TMCO1, ACTL6B, PRPF38B, ZNF616, UQCRB, CSDE1, WDR31,
ENSG00000283411, NECAB1, ENSG00000235790, MIR4259, SNORA24B, ASB16, ENSG00000250979, ENSG00000259059, AC084809.1, RN7SKP15, G3BP1, CASQ1, PDGFRL, ORC3, SLC39A13, NISCH, ARHGEF2, GGT1, ESPL1, ASTN1, ENSG00000239569, DUOX1, ENSG00000237753, ENSG00000267446, EBI3,
ALG1L9P, DLEU1-AS1, WDR64, SLC20A1, ENSG00000228141, AC008622.2, OTULIN-DT, ENSG00000228335, ZNF567, CCM2, ENSG00000254064, ENSG00000165121, FASLG, EMC1, UGP2, FOXE1, C5orf24, TEKT5, PPIE, SKIDA1, SAXO4, CORO2B, ENSG00000262096, RPL17P43, SLC9A3P3,
ZNF200, MT-TG, DNTTIP1, ENSG00000236936, GPR17, ENSG00000273259, LINC01572, ENSG00000258077, BLOC1S1, MIR1205, BNC2, ARPC4, STEAP1, AC093766.1, LINC02683, ENSG00000249240, ZFYVE16, RNU1-1, NICN1, METAP1, DEPDC5, IGHD6-6, LOC124902079, ENSG00000226783, FAAP100,
PRRG2, IFNGR1, OTUD1, LOC101929270, ENSG00000265125, SNORD115-44, YWHAH-AS1, VPS33A, INO80D, UQCRC2P1, ANKRD44, LSM7, RNY3, ENSG00000267375, ENSG00000181135, RNA5SP80, FGR, ENSG00000213409, MATN1, PRKAG3, C1GALT1, C1QTNF1, ENSG00000227907, CERS2, WDR54,
WDTC1, S100A13, CCDC40, MIEF1, MPP3, UCHL3, ZNF211, PTPN6, LINC01133, CLASRP, SAP18, ARIH2, COXFA4L3, PINLYP, HSPA5, RORA-AS1, HLTF-AS1, LINC00339, MRFAP1L1, SLC39A4, CAST, ENSG00000230313, CDR2, AC005779.1, APBA2,
KCTD14, RPL21P120, POLA1, IL19, METTL6, ENSG00000239602, ENSG00000232098, ATL3, DHX34, IKBKB, RBM7, MIR595, ETV1, STT3A, ENSG00000245958, ENSG00000280187, SNORA80D, RAB39A, RNA5SP105, SLC13A2, KLHL2, PAOX, ENSG00000225398, SH3GL1P1, C12orf57,
TMEM147, AL355297.2, ITGAL, RASGRF1, KAZALD1, C1RL-AS1, NMRAL1, VPS25, SENP2, NIFKP6, SCRN1, WEE2P1, FBXO42, HOMER2, LINC02168, CENPC, ENSG00000267001, ZBTB35, UBXN8, SEPTIN9-DT, ENSG00000215567, GBP5, VAT1, HCN1, ENSG00000226005,
LOC100420880, CLINT1, HNRNPU, LOC100129844, USP16, N4BP1, HS2ST1, TSPAN18-AS1, LINC01229, TMEM200B, FBN3, FHDC1, TTC3, ZNF573, SERTAD2, MEGF8, AL139099.4, CD93, SNORD104, SLC9A6, USP42, ZNF439, AC105206.1, CD248, SCUBE2,
ITGA1, UGT2A1, COX8A, ECEL1P2, ENTREP2, AC068987.2, ENSG00000258445, TRPM8, MTOR, ABCA11P, RAP1GDS1, ENSG00000232375, ENSG00000213297, AL591222.1, CDK6-AS1, AC106745.1, AC113143.1, AC084879.2, RACGAP1, URM1, ZC3H3, EIF2AK4, FBXL14, AC007881.2, RBM27,
ATG9A, CENATAC, ENSG00000268889, RPL30P12, LINC01300, ZFAND5, SIGLEC11, HOXD11, MRPS9, SLC30A6-DT, RNU6-1309P, SLC35B3, ZNF641, FKBP1A, AC021491.1, KLRK1, CTNND1, B3GALT9, LOC105372253, MAJIN, ENSG00000240790, ZNF57, AL121820.2, RNU6-45P, NOP10,
DPCD, ENSG00000283467, ADRB3, LOC105375115, ENSG00000272081, SLC22A23, ENSG00000142539, BRI3BPP1, SCNN1B, EEF2K, ZNF329, SEC23A-AS1, ENSG00000245904, NAP1L3, MRPL46, PLPP6, ABCA7, IL40, MDFI, EPN2, AC135279.4, NUP35, CYBRD1, HERPUD1, MICU2,
C15orf61, ADCY9, GFUS, USP7, FIRRE, DNAJC9-AS1, ZNF816-ZNF321P, ZNF534, ART3, RBMS3-AS2, U2AF2, UBL7, DKK1, PCOLCE-AS1, MBNL1, EVC, AC005920.1, NUB1, PCDHGC4, EXOSC10, ENSG00000277072, NTS, ENSG00000280186, SUPT6H, SLC23A1,
ENSG00000263963, UBE2I, AL022313.2, RPL12, ENSG00000261604, C2orf92, AC242426.2, PEMT, WDR18, PPP1R21, CDK2AP1, ENSG00000251431, ABCB5, MKNK1, KBTBD12, CENPBD1P, MCAT, ALKBH5, AL049840.6, HGD, AC011731.1, ABRAXAS2, TOE1, ENSG00000266904, Z83839.2,
PRF1, SS18L2, ENTPD3-AS1, PPP2R5B, DAPP1, SEC31A, ZBTB16, HIF1AN, IL1R1, PWWP3A, GIGYF2, MIR152, B4GALT3, LOC124900372, SAMSN1, FAM216A, MPV17L, ZNF433, SSX5, HLA-B, ITGB1-DT, CAPN1-AS1, UPF3A, ZNF66, AGTR1,
CNOT9, SNORA50C, SLC38A2-AS1, AC019211.1, ABTB2, ZNF780A, NFIA-AS2, KBTBD6, FAM131B-AS2, CBR1, DDX27, INSL6, OR8K1, METTL22, LOC105374971, CXorf49C, ANAPC4, UBA52, SMIM15, NDP, PMEPA1, ZNF581, ALCAM, MAP7, AC068790.3,
ARIH2OS, AC067817.2, NELFB, ABCC4, PHF7, RMDN3, MYO18A, IDH2, RETSAT, ENSG00000260123, EPB41L3, EPS8L2, GPR137, ENSG00000244619, ENSG00000280049, NT5C2, CHST11, ENSG00000244036, SPEF2, GFI1, ENSG00000237092, MAP4, DNAH9, SGK1, LINC01262,
DENND4C, PKNOX2, CRISP1, CA3, AC005845.1, DHX15, SERGEF, PGM5P2, NIN, STX1A, AC002456.1, NFKBID, AL354760.1, FOXM1, ENSG00000257531, KCNK13, ENSG00000269179, LINC01443, LOC100420083, TBC1D3P7, LOC729732, DNM1L, ZCCHC9, IGHD5-18, MIR4729,
GIMAP4, DDI2, MYBBP1A, SNHG26, ULBP2, LINC01433, SLC6A6, HNRNPA3P2, LSM8, DEMA1, GGPS1, SKIC2, LPP-AS2, TMEM171, SMIM10L2A, LINC02371, IGBP1, HLCS, NCLN, PANK1, EMG1-1, VMP1, SIRT5, CCKBR, ENSG00000258384,
FAM111A, ENY2, PEX5L-AS2, CSKMT, AL109945.1, LINC00114, ENSG00000253477, PABIR3, AL133520.1, RAB11FIP4, CR1L, ENSG00000281873, SMPD4BP, ZNF335, NACC1, RPSAP49, ISCA1, HDAC7, TRPC2, FBXL16, GLYATL2, ATPAF1, EPHA1, RNASEH1, LONRF1,
NUTM1, ENSG00000151067, UBA7, RGS18, ZNF367, RASGRP3, ENSG00000243022, PEX7, ENSG00000279344, FAM157D, SPTLC1P4, ENSG00000279137, AC079313.2, ENSG00000259192, POLR2J3-UPK3BL2, LYSET, DRGX, AMPD3, PSEN2, ENSG00000232202, RUBCNL, MZT1, PKP4, DLX6, SLC25A38,
SPINK4, AL133167.1, CHIC1, ENSG00000228616, RTRAF, LINC01907, GLT8D2, S1PR4, USP6NL-AS1, GTSE1-DT, ENSG00000271714, IBTK, ENSG00000278144, ENSG00000273903, COMMD7, GSTK1, WASH3P, DYRK4, RNU1-2, B4GALNT1, SMO, NSMCE2, CRADD, MT-TS2, ITGB8,
ENSG00000272556, AMT, SLC2A12, RHNO1, CHAF1A, ENSG00000268870, BCAN-AS2, AL133353.1, ENSG00000255568, PRICKLE2-AS3, ST7-OT4, LOC101929227, RIPK1, RIC1, AC074044.1, ENSG00000120709, HORMAD1, EMP3, AC097103.1, INTS7, TCEANC2, GNPNAT1, WDFY4, ENSG00000260282, NRCAM,
ETNK1-DT, RHEX, ENSG00000237444, ENSG00000237298, TSC22D4, OSBPL9, CRABP2, AP002856.1, ENSG00000280022, ENSG00000279641, PFKFB2, ENSG00000267395, HDAC5, UBR1, PGBD1, PKLR, MRPS35, POGZ, AC112721.2, SYCN, ENSG00000260081, STX16, LOC124906196, MAFG, AC021016.2,
AC104389.2, PDPK2P, DMRT2, LINC03126, LINC02093, ENSG00000272834, LOC105377480, WDR24, RNF26, ENSG00000250900, ENSG00000236514, SUCLG2, CFAP95, CARD8-AS1, ZNF449, AC092924.1, HSPE1, ENSG00000228481, FBXO4, SHC2, CPLX4, ENSG00000230813, ATP6V0D1, ENSG00000262692, WWP1-AS1,
PLA2G2C, B4GALT4, WDR74, ENSG00000251299, CTPS1, ENSG00000266950, ENSG00000254798, IFNA6, BAG4, DCST2, DHX57, DCK, KBTBD8, ZNF525, RNA5SP431, SNRPGP19, ENSG00000170919, LOC101929532, TMT1A, ENSG00000266943, MFNG, GHDC, P3R3URF, ENSG00000276116, RAB14,
LOC101927495, RPS6KC1, ACRBP, NPIPB2, OLFML2B, SMAD4, SCPEP1, SVOPL, TBX20, GPHN, WHSC1L2P, HSPBAP1, ENSG00000229388, CARD8, ENSG00000223782, ESRRG, GPS1, LOC107985688, UGDH-AS1, CAMK2N2, ENSG00000282907, MIR6509, YJU2, ATP5MG, H2BC7,
VPS26A, ENSG00000137843, DCC, NAA38, LOC124903595, KRABD5, NTRK3, ERAP2, OXSR1, TAPBPL, MSL3P1, TRGV9, CCT7, NEDD1, RNASE11, PDE3B, SMYD4, AC006504.7, YLPM1, ENSG00000235888, HIPK1-AS1, ENSG00000246263, CD247, TMPRSS9, CCDC32,
KCNE3, LY6G5C, RAB27B, F3, ENSG00000264845, BCKDK, STT3A-AS1, FTLP12, PSTPIP1, AC006111.1, NRAS, CCT3, RFC5, AC107958.3, ODAD1, LARP7, HINT1, CRYZL2P-SEC16B, LINC02018, NRROS, TMEM106B, GALNT2, MFN1, AC104071.1, RP9,
FYB1, CSPG5, GRAMD4, AMMECR1, SPAG6, ZCRB1, COIL, ENSG00000254879, AL117335.1, TMEM14A, CKS2, HFM1, PAIP1P1, AL008626.1, TMEM213, ENSG00000256237, AC104777.1, AL513327.1, RPL17P50, SNX12, ENSG00000279703, RERG, TVP23B, CBX1, PATL1,
PPP1R42, UBE2D2, AC084346.1, FLNB, AL672277.1, RNA5SP531, DAAM1, MCIDAS, AC116351.2, SEPTIN7P9, ULBP1, GCNT3, CTNND2, ENSG00000225938, AAAS, ERVH48-1, DENND4A, AL133551.1, TBCEL, H3P3, HAUS3, ENSG00000239523, EIF4A1P4, C16orf89, CCT5,
ZNF580, ENSG00000239465, AOAH, LOC124909425, AC135050.5, ENSG00000224416, ENSG00000260274, UMODL1, DVL2, ZNF879, PDPR, CHPT1, DCAF17, AC087392.5, LOC105372480, ENSG00000279336, GRK1, AC090229.1, SNORA54, RPL34-DT, ENSG00000246889, SBNO1-AS1, MLH3, UBQLN2, MKNK1-AS1,
ZNF488, UQCC6, SPX, ANGPTL8, HSD17B14, WWC1, SLC47A1P1, RPS17P13, AL136376.1, LIG1, AC126118.1, LINC01732, PRH1-PRR4, TMEM8B, OMP, NELFCD, HIGD2A, RPL9P11, ENSG00000230946, AC083864.1, RPS2, KHDC1-AS1, ENSG00000227438, AC090527.3, ARMCX6,
ERI2, AL603962.1, SRSF2, LINC02506, TMEM38B, ENSG00000226756, AP006287.2, ASXL2, SMPD3, GADD45GIP1, ENSG00000274798, AC104187.1, ADGRA3, MFAP2, LINC02932, AC027682.2, BEND6, MICU3, NDN, ENSG00000184414, AC004584.3, BSN, MUS81, RASSF4, IGHV3-23,
CFAP96, RGS19, ENSG00000260572, TIGIT, NDUFA11, ENSG00000258230, IL6, THAP3, METAP1D, ADAM30, JKAMP, C11orf97, NOTCH4, AP000345.2, KRI1, RNASEH2C, SP140L, DIDO1, SRPX2, USP20, FAM111A-DT, CDC20, AC090109.1, IGLC1, ENSG00000283208,
ENSG00000275206, MIR6765, FCRL6, ATF7IP2, TM2D1, IGLVVII-41-1, USP33, MFSD11, AL445645.1, OSBP, RNU6-523P, BARD1, RAD50, FAM217B, ADHFE1, NNT, ELAC2, STXBP1, COPS8-DT, RUFY3, NDUFS7, SLC19A2, SEMA6C, BLCAP, AC245014.1,
SMIM29, CASC3, YPEL3-DT, EHBP1L1, CYREN, PDK2, BOLA3, FNTA, LASP1, TBC1D10B, CLEC12A, AC013731.1, UBN2, LINC02009, DNAJB2, ENSG00000268163, RNASEH2A, AC079801.1, AC005523.1, CUTC, DERA, MTCO2P11, HLA-DRA, ENSG00000261717, FLRT2,
AL138831.1, ENSG00000282827, CCSER2, AC068051.1, ENSG00000177173, IL18RAP, DPYD-AS1, CHD2, FMC1-LUC7L2, TTC4, RN7SL771P, KRTAP5-6, DNAJC28, IL20, BTG2, ANK1, ZNRF1, UAP1, ENSG00000260729, CCNE2, DGLUCY, URAHP, MIR4292, RNU6-652P, PELI1,
MBOAT7, CBFA2T3, COL5A3, MIR6075, GRK3-AS1, XYLT2, LOC105371508, AK5, MAP2K1, CIPC, RN7SL211P, RNU7-1, SMIM12, DYNLRB1, HPF1, RHEB, ENTPD1, HIP1, ZNF8-ERVK3-1, SEMA6B, RN7SL314P, AC009961.1, AC022784.6, SSPN, EGR4,
SP5, CHKA, IGLV2-18, ZSCAN25, RPP38, FHOD3, RAB30, AC040977.1, CDH23, LTF, SDAD1P1, GLRX5, RPL6, ENSG00000279444, TMED2, ENSG00000222438, NENF, KCTD20, GATA1, SNTA1, GNAQ, GET4, ENSG00000271943, AC010969.1, FAM156A,
LIMD1, ENSG00000228506, OSMR, VPS35, MATR3, SSU72-AS1, BMAL1, NFS1, IGF2BP3, UGT1A1, PCSK6, SAMD12, H4C8, SIX1, MIR3198-1, LHX4, SPAG16, MLLT10, TESMIN, RNA5SP270, RNU6-1, TIMP1, MRPL42, TBK1, LGMN,
SERINC2, ATP6AP1, KMT2E, ENSG00000249026, IGFBP5, LOC124902847, ENSG00000261439, ERI1, NUDT7, TLR1, AL353708.1, FES, ENSG00000230515, RNF150, HPCAL1, NQO1, SRRM2, SDK2, N4BP2L2, CTSL, KCNB2, LOC102723413, SNORA17B, RFX5-AS1, COL4A5,
KLHL11, MYZAP, SHCBP1L, PEX12, ENSG00000235636, TNFRSF8, ZNF214, WDR45B, LINC01837, ENSG00000186184, RPL17P31, FHL1P1, MTND5P27, UBE2Q2, PGCKA1, KIF20A, FAM133B, CAP1P2, ENSG00000230706, TMEM9, PRRT1B, HSPA13, ENSG00000247735, ITGA3, EMC1-AS1,
MYO1A, ENSG00000254985, GLULP1, PTHLH, ROR1-AS1, ITPR1-DT, PPP1R13L, SYT4, P3H3, CNIH2, SMURF1, H2AC21, MIR3913-1, NLRC5, BTC, ENSG00000263212, RN7SL69P, ENTPD4, MPHOSPH9, ARMCX5, LOC124904553, LSM14A, RPLP2, COX16, PPIL4,
SDE2, AC008738.1, RAPGEF2, MAN2A2, STUB1, SAMD11P1, AC013391.2, LRRC57, SPOUT1, SAMHD1, PIK3R4, SLC5A6, SHLD1, CEACAM7, TEP1, ANXA2R-AS1, AL034374.1, HSBP1, ENSG00000225513, ENSG00000254314, GPATCH2, AC011333.1, CNIH1, INHBA-AS1, SNRPA,
CSH2, HEMK2, ELP5, SACK1F, PTGES3L-AARSD1, ENSG00000244668, NCBP2-AS1, DYNLT4, AREG, HAPLN1, ENSG00000267319, PHKA1, ENSG00000243024, LIPM, CCDC184, ZNF670, PCK1, RIPOR1, L3MBTL3, AC108463.2, TRAPPC12, TNFRSF17, CLDN20, ENSG00000261333, PGS1,
MGAT1, LOX, ATP6V1E1, SIK2, MTX2, PIKFYVE, SLC25A6, AL359711.2, CNKSR1, MIR600HG, MIR5684, WRN, ENSG00000253798, ZFP30, AC004801.5, AVPR1A, BBS7-DT, ENTPD7, ZNF480, ENSG00000249410, GPRC5A, TUBB4B, PIK3C3, CSNK2A2, UBE2N,
LRRTM2, ENSG00000255432, PSG7, GGCT, SELENOO, CRYBG3, LINC02579, MAST2, ENSG00000145075, MIF4GD, MCM7, CYP4F26P, SUGT1P4-STRA6LP-CCDC180, KEAP1, GXYLT2, ARL8A, PGAP1, RPL27P7, LCMT1-AS1, RABGAP1, PRPF8, AC090198.1, ENSG00000259215, LINC03023, RPL7AP70,
RBM47, ENSG00000265818, RN7SKP192, FAM89B, SLN, AC022182.1, ENSG00000237026, LOC112268252, AC008567.2, AL603832.1, NUDCD3, S100Z, MRPL1, USP34, KITLG, DUSP6, RBM45, CCNA2, PIGPP4, ENSG00000279075, TMEM106A, CHD1, MIRLET7E, TRD-AS1, AC093702.1,
TESPA1, ENSG00000240759, PCNX4, ENSG00000249727, MAN1B1-DT, TGFBR1, SHH, MCF2L2, ENSG00000268892, ENSG00000272679, RMND5B, ITIH1, ZNF689, DOK7, ACSM5, DBP, RPP30, RGS6, LRP1, ZNF281, RAD18, TTR, ZNF606-AS1, RGMA, GS1-24F4.2,
SMIM2-AS1, MRPL19, SPATA13, EHD2, CPM, KCNH3, INTS12, LCMT1-AS2, EXD1, ENSG00000230658, ZNF594, HEPH, ZBED2, FGF9, IMMT, ASPHD2, NDUFAF4, RNU2-56P, SNORD14B, SSRP1, ANXA2R, NECTIN2, ENSG00000228285, AL645608.2, TTC9,
SPN, OR2AD1P, ENSG00000228814, AC104653.2, AL353708.3, MSN, STARD9, MGAT4A, THAP12, PLK5, TPD52L2, ALDH9A1, ENSG00000214145, LINC01641, AC133919.1, FSD1, NOL10, ATP10B, MTMR1, CFAP206, RPL5P24, CARD9, TMEM210, TRAJ27, ISY1-RAB43,
RPS6P8, RNU6-327P, RN7SKP260, SDCBP2-AS1, ENSG00000276680, ENSG00000235438, HAUS2, LRRC8D, UBE2Q1-AS1, ENSG00000259843, ENSG00000278077, ENSG00000236018, NME3, ENSG00000266501, ENSG00000273269, RBM15B, ENSG00000266117, RPL37P6, CARNMT1, LOC100420247, WDR3, RIMKLB, TRIM24, DANCR, ITGA7,
ENSG00000253582, NOL12, SH3TC2-DT, VMA22, EMP2, EFEMP2, AC073218.1, ENSG00000251161, SVIL-AS1, ELAPOR1, ENSG00000265946, FCRL4, EIF4ENIF1, CYP27C1, PAX8-AS1, ZWINT, ENSG00000262703, FRG1CP, PHF19, C3orf38, TRO, AL645941.1, EIF4EBP1, ENSG00000251038, ENSG00000213344,
LINC00484, AL606468.1, SCRT2, SRPK2, ST3GAL3, MOGAT2, CKB, ENSG00000274777, ENSG00000217566, TUBB8P1, UGDH, PRPF40A, PHLDA2, AC025183.3, MBOAT2, TRAJ22, TRBJ1-4, LOC105372725, AC099508.1, ENSG00000273137, H3C1, MORC3, TWF1, RAB4A, LINC03041,
PRDM1, TBC1D8, SNORD84, AC011462.2, UTP6, LOC101929609, IP6K3, AL357033.1, PTPRS, MTUS2, VPS11, MCOLN3, GATA2, SUSD1, ZNF562, YPEL3, ADNP2, ZNF423, ENSG00000272068, CFAP251, GTF3C2-AS2, GNB1, ENSG00000260498, COL17A1, ENSG00000257355,
CCAT2, SELENBP1, PARP6, SLC9A3, MSRA, CTHRC1, AC016831.5, AC083843.2, H3P32, ENSG00000280138, GMPPB, RNU6-411P, NRG2, LRMDA, PTCD3, GYPE, RPL9P14, LINC01145, MTDH, IGSF3, ENSG00000260624, BIRC5, AC016746.1, AL022157.1, CUL9

Factor: NFE2 (nuclear factor, erythroid 2)
